Disease: striatal degeneration, autosomal dominant 2
Species: Homo sapiens
Database: GenCC gene-disease validity submissions
Identifier: MONDO:0014835

Genes (1):
- PDE10A (phosphodiesterase 10A): moderate (autosomal dominant, Ambry Genetics); strong (autosomal dominant, Genomics England PanelApp); strong (autosomal dominant, Labcorp Genetics (formerly Invitae)) PMID:27058447 PMID:28949041; strong (autosomal recessive, PanelApp Australia) PMID:27058446 PMID:27058447; 1 more
